microRNA set: Clcn3
Species: Mus musculus
Database: miEAA, NPInter mature

microRNAs (16):
- mmu-miR-26a-5p
- mmu-miR-183-3p
- mmu-miR-27b-3p
- mmu-miR-6539
- mmu-miR-101b-3p
- mmu-miR-128-3p
- mmu-miR-494-3p
- mmu-miR-26b-3p
- mmu-miR-1197-3p
- mmu-miR-27a-3p
- mmu-miR-101a-3p
- mmu-miR-201-5p
- mmu-miR-362-3p
- mmu-miR-802-5p
- mmu-miR-329-3p
- mmu-miR-6240
